Set: Weber syndrome
Species: Homo sapiens
Database: Enrichr library Rare Diseases GeneRIF Gene Lists
Set type: genes associated with a disease
Resource: https://www.ncbi.nlm.nih.gov/gene/about-generif

Genes (139):
MX1, TBX5, JAG1, HEY2, TNNT2, FMR1, BTK, SDHD, NPHP4, CXCL13, ACTA2, CDC73, CHRM3, GLIS2, SLC2A1, TMEM216, GRIN2A, ARL13B, DPYD, PNPO, ACE2, PRNP, CLCN2, RET, TGM2,
ACVRL1, NPHS2, MYH9, EXOSC2, TGFB1, NPHP3, IFNA1, NEK8, CC2D2A, BMPR1A, NAGLU, OTUD6B, MKS1, ALDH1A1, NPHP1, CACNA1C, CEP290, HNF1B, VHL, CCL18, SCN1A, ADAR, MOG, CD209, XPNPEP3,
ADRB1, SETBP1, INVS, KANK1, ATXN2, KANK2, COL4A3, APOE, NPR1, WRN, MSX1, SDHB, FBN1, CARS2, INPP5E, SDHC, AQP4, CLU, SMAD4, TTC21B, LOXL1, VEGFA, CYP1B1, TCF4, CDH1,
CHD2, NPHS1, HPSE2, RPGRIP1L, AGGF1, CFTR, CHD7, CFH, GJA5, SCN10A, ZMPSTE24, GATA1, KANK4, SP1, ARHGDIA, CD40LG, BCHE, SLC2A9, FN1, COL4A5, CCL3, DICER1, EHMT1, PIK3CA, GAL,
MFAP2, RNASEH2B, SFTPA1, COL5A2, ERCC2, TMEM67, CNTNAP2, LAMB2, ANKRD11, SCN5A, VRK2, GHR, ERCC3, FRAS1, SYNE1, ENG, HCN1, GNAQ, TP53, RUNX1, CCL5, HBA1, SGSH, ZEB2, RASA1,
EIF2AK2, ASXL3, AHI1, PAX2, MTFMT, LTBP2, COL5A1, MT-TK, WIPF1, AP4S1, IQCB1, DNM1, ANK2, GPSM2
